# positive regulation of axonogenesis (GO:0050772)

Organism: Caenorhabditis elegans
Source: WormEnrichr library Coexpression Predicted GO Biological Process 2018
Set type: genes predicted for the term from their co-expression with genes already linked to it

Genes (200):
lrch-1, lad-2, pry-1, unc-18, grh-1, daf-5, dlg-1, B0198.3, ptrn-1, clip-1, ptp-3, uig-1, syg-2, mig-6, unc-82, sup-37, unc-33, unc-79, crb-1, sad-1, unc-44, egl-2, jph-1, zag-1, kin-29,
lrk-1, frm-3, kpc-1, exc-5, cfi-1, che-12, dyn-1, atgp-1, set-16, mca-3, unc-43, unc-73, sma-1, elks-1, lin-14, aex-3, fmi-1, unc-83, par-1, hbl-1, clec-78, cdh-3, afd-1, sax-3, feh-1,
cpna-5, jmjd-3.1, unc-7, ttx-1, daf-19, slt-1, cbp-1, R09E10.5, egl-19, unc-31, kcc-2, ajm-1, unc-68, unc-41, nsy-1, unc-80, cst-2, rpm-1, aat-3, zfp-1, vab-10, lin-17, toca-1, lrp-2, syd-1,
let-2, pat-2, F10E7.9, hlh-30, hst-3.2, egl-10, magi-1, syd-2, gap-1, unc-13, dgk-1, qui-1, let-526, olrn-1, gpb-1, egl-30, sma-9, dys-1, egl-44, gcy-22, ccb-1, plc-1, col-76, eps-8, abts-3,
lin-2, let-805, bug-1, acy-1, slo-1, deb-1, lgc-39, twk-39, ace-2, mig-10, dep-1, gck-4, myrf-2, tom-1, shn-1, unc-70, F47G4.4, rbf-1, C24A8.6, lin-59, grk-2, rbc-1, nep-2, gbb-1, ten-1,
vab-3, jnk-1, egl-15, apa-2, unc-14, kin-2, Y67D8C.9, che-3, madd-2, rrc-1, acy-3, tsp-14, nhr-3, unc-6, cdk-14, sup-12, unc-104, gpa-7, unc-36, tmc-1, unc-53, camt-1, alg-1, col-99, hif-1,
dgn-1, dre-1, plx-2, unc-64, vab-19, tax-6, unc-9, hlb-1, tub-2, ddr-1, rig-6, sea-2, unc-16, mig-15, F43B10.1, daf-3, daf-8, tpa-1, unc-103, gap-2, mrp-1, kin-1, unc-49, ldb-1, unc-2,
sem-4, ptl-1, unc-10, grdn-1, syg-1, unc-51, jac-1, nlg-1, sup-26, spc-1, klc-2, dyc-1, tln-1, zfh-2, egl-8, blmp-1, emb-9, gid-2, apl-1, ZC190.4, exc-7, zoo-1, hda-4, rimb-1, nab-1
